Phenotype: Undetectable visual evoked potentials
Species: Homo sapiens
Database: Human Phenotype Ontology gene annotations
Identifier: HP:0007965
Synonyms: Absence of visual evoked potentials; Non-detectable VEP; Undetectable VEP
Parent terms: is a Abnormality of visual evoked potentials

Genes with this phenotype in their diseases (11):
- ATP1A3 (ATPase Na+/K+ transporting subunit alpha 3): cerebellar ataxia-areflexia-pes cavus-optic atrophy-sensorineural hearing loss syndrome (OMIM:601338, 1/1)
- COX6B1 (cytochrome c oxidase subunit 6B1): mitochondrial complex IV deficiency, nuclear type 7 (OMIM:619051)
- EPG5 (ectopic P-granules 5 autophagy tethering factor): neurodevelopmental disorder with parkinsonism or other movement abnormalities (OMIM:621506, 1/1)
- MPDU1 (mannose-P-dolichol utilization defect 1): MPDU1-CDG (ORPHA:79323, occasional)
- NDUFS4 (NADH:ubiquinone oxidoreductase subunit S4): mitochondrial complex I deficiency, nuclear type 1 (OMIM:252010, 2/2)
- OSTM1 (osteoclastogenesis associated transmembrane protein 1): autosomal recessive osteopetrosis 5 (OMIM:259720, 1/3)
- OTX2 (orthodenticle homeobox 2): syndromic microphthalmia type 5 (OMIM:610125, 1/1)
- PRPS1 (phosphoribosyl pyrophosphate synthetase 1): X-linked intellectual disability-limb spasticity-retinal dystrophy-arginine vasopressin deficiency (ORPHA:423479, frequent)
- RAB3GAP2 (RAB3 GTPase activating non-catalytic protein subunit 2): Warburg micro syndrome 2 (OMIM:614225)
- RDH11 (retinol dehydrogenase 11): Retinitis pigmentosa-juvenile cataract-short stature-intellectual disability syndrome (ORPHA:436245, frequent)
- ZNHIT3 (zinc finger HIT-type containing 3): PEHO syndrome (OMIM:260565)
